Organism: Homo sapiens
Source: Probes & Drugs

Targets (5):
- FLT3 (fms related receptor tyrosine kinase 3): biochemical pActivity 6.87
- KDR (kinase insert domain receptor): biochemical pActivity 7.03
- KIT (KIT proto-oncogene, receptor tyrosine kinase): biochemical pActivity 7.42
- MET (MET proto-oncogene, receptor tyrosine kinase): biochemical pActivity 8.85
- MST1R (macrophage stimulating 1 receptor): biochemical pActivity 6.57

Compound: PD082005
